Organism: Homo sapiens
Source: DISEASES (Jensen lab), knowledge channel; confidence from 1 to 5

Genes annotated directly: confidence 5, MedlinePlus (6):
TAFAZZIN SERAC1 OPA3 DNAJC19 CLPB AUH

Term: 3-methylglutaconic aciduria
An organic acidemia that is characterized by elevated levels of 3-methylglutaconic acid and 3-methylglutaric acid in the urine.
Identifier: DOID:0060336
Synonyms: 3mga (3-Methylglutaconic Aciduria)
Parent terms: is a organic acidemia
Child terms with annotated genes: Barth syndrome (1); 3-methylglutaconic aciduria type 5 (1); 3-methylglutaconic aciduria with deafness, encephalopathy, and Leigh-like syndrome (1); 3-methylglutaconic aciduria type 1 (1); 3-methylglutaconic aciduria type 7 (1); 3-methylglutaconic aciduria type 3 (1)
